Set: Tauopathies
Species: Homo sapiens
Database: Enrichr library DisGeNET
Set type: genes associated with a disease
Resource: https://www.disgenet.org

Genes (129):
- ADNP (activity dependent neuroprotector homeobox)
- ADORA2A (adenosine A2a receptor)
- AHSA1 (activator of HSP90 ATPase activity 1)
- AIMP2 (aminoacyl tRNA synthetase complex interacting multifunctional protein 2)
- ALOX5 (arachidonate 5-lipoxygenase)
- APOD (apolipoprotein D)
- APOE (apolipoprotein E)
- APP (amyloid beta precursor protein)
- ARG1 (arginase 1)
- BDNF (brain derived neurotrophic factor)
- C9orf72 (C9orf72-SMCR8 complex subunit)
- CDK5 (cyclin dependent kinase 5)
- CETN1 (centrin 1)
- CHI3L1 (chitinase 3 like 1)
- CRK (CRK proto-oncogene, adaptor protein)
- CSF2 (colony stimulating factor 2)
- CST3 (cystatin C)
- CX3CR1 (C-X3-C motif chemokine receptor 1)
- CYP46A1 (cytochrome P450 family 46 subfamily A member 1)
- DCTN4 (dynactin subunit 4)
- DCX (doublecortin)
- DLG4 (discs large MAGUK scaffold protein 4)
- DYRK1A (dual specificity tyrosine phosphorylation regulated kinase 1A)
- EFHD2 (EF-hand domain family member D2)
- EIF2AK3 (eukaryotic translation initiation factor 2 alpha kinase 3)
- FKBP4 (FKBP prolyl isomerase 4)
- FKBP5 (FKBP prolyl isomerase 5)
- GABPA (GA binding protein transcription factor subunit alpha)
- GRAP2 (GRB2 related adaptor protein 2)
- GRK2 (G protein-coupled receptor kinase 2)
- GRN (granulin precursor)
- GSK3B (glycogen synthase kinase 3 beta)
- GTF2H1 (general transcription factor IIH subunit 1)
- HDAC6 (histone deacetylase 6)
- HMOX1 (heme oxygenase 1)
- HSP90AA1 (heat shock protein 90 alpha family class A member 1)
- HSPA1A (heat shock protein family A (Hsp70) member 1A)
- HSPA1B (heat shock protein family A (Hsp70) member 1B)
- HSPA4 (heat shock protein family A (Hsp70) member 4)
- HSPA8 (heat shock protein family A (Hsp70) member 8)
- HSPB1 (heat shock protein family B (small) member 1)
- HSPB2 (heat shock protein family B (small) member 2)
- HSPB3 (heat shock protein family B (small) member 3)
- HSPH1 (heat shock protein family H (Hsp110) member 1)
- HTT (huntingtin)
- IGFALS (insulin like growth factor binding protein acid labile subunit)
- IGLON5 (IgLON family member 5)
- IL10 (interleukin 10)
- IL1A (interleukin 1 alpha)
- IL1B (interleukin 1 beta)
- IL6 (interleukin 6)
- IRS1 (insulin receptor substrate 1)
- KCNA3 (potassium voltage-gated channel subfamily A member 3)
- KCNAB1 (potassium voltage-gated channel subfamily A regulatory beta subunit 1)
- KHDRBS1 (KH RNA binding domain containing, signal transduction associated 1)
- KLK3 (kallikrein related peptidase 3)
- LAMC2 (laminin subunit gamma 2)
- LEP (leptin)
- LEPR (leptin receptor)
- LMNA (lamin A/C)
- LOC107984055
- LRRK2 (leucine rich repeat kinase 2)
- MAP2 (microtubule associated protein 2)
- MAPK1 (mitogen-activated protein kinase 1)
- MAPK14 (mitogen-activated protein kinase 14)
- MAPK8 (mitogen-activated protein kinase 8)
- MAPT (microtubule associated protein tau)
- MARK2 (microtubule affinity regulating kinase 2)
- MIR132 (microRNA 132)
- MIR219A1 (microRNA 219a-1)
- MOBP (myelin associated oligodendrocyte basic protein)
- NECTIN3 (nectin cell adhesion molecule 3)
- NFE2L2 (NFE2 like bZIP transcription factor 2)
- NGF (nerve growth factor)
- NMNAT2 (nicotinamide nucleotide adenylyltransferase 2)
- NPAS4 (neuronal PAS domain protein 4)
- NPC1 (NPC intracellular cholesterol transporter 1)
- NPEPPS (aminopeptidase puromycin sensitive)
- NR4A2 (nuclear receptor subfamily 4 group A member 2)
- NUP62 (nucleoporin 62)
- OGT (O-linked N-acetylglucosamine (GlcNAc) transferase)
- OPN1MW (opsin 1, medium wave sensitive)
- OPN1MW2 (opsin 1, medium wave sensitive 2)
- OPN1MW3 (opsin 1, medium wave sensitive 3)
- PARK7 (Parkinsonism associated deglycase)
- PDC (phosducin)
- PIN1 (peptidylprolyl cis/trans isomerase, NIMA-interacting 1)
- PLAG1 (PLAG1 zinc finger)
- POLDIP2 (DNA polymerase delta interacting protein 2)
- PPARGC1A (PPARG coactivator 1 alpha)
- PRKN (parkin RBR E3 ubiquitin protein ligase)
- PRNP (prion protein (Kanno blood group))
- PROS1 (protein S)
- PSAT1 (phosphoserine aminotransferase 1)
- PSCA (prostate stem cell antigen)
- PSEN1 (presenilin 1)
- PTBP2 (polypyrimidine tract binding protein 2)
- PTPA (protein phosphatase 2 phosphatase activator)
- RBM4 (RNA binding motif protein 4)
- RCAN1 (regulator of calcineurin 1)
- RMDN1 (regulator of microtubule dynamics 1)
- RMDN2 (regulator of microtubule dynamics 2)
- RMDN3 (regulator of microtubule dynamics 3)
- RNF19A (ring finger protein 19A, RBR E3 ubiquitin protein ligase)
- SDF4 (stromal cell derived factor 4)
- SERPINA3 (serpin family A member 3)
- SGSM3 (small G protein signaling modulator 3)
- SIRT1 (sirtuin 1)
- SLC26A7 (solute carrier family 26 member 7)
- SMARCA1 (SNF2 related chromatin remodeling ATPase 1)
- SNCA (synuclein alpha)
- SOAT1 (sterol O-acyltransferase 1)
- SOD1 (superoxide dismutase 1)
- SP1 (Sp1 transcription factor)
- SQSTM1 (sequestosome 1)
- SRSF2 (serine and arginine rich splicing factor 2)
- STH (saitohin)
- SYBU (syntabulin)
- SYNJ1 (synaptojanin 1)
- TARDBP (TAR DNA binding protein)
- TH (tyrosine hydroxylase)
- TNF (tumor necrosis factor)
- TP53 (tumor protein p53)
- TPO (thyroid peroxidase)
- TRA2B (transformer 2 beta homolog)
- TTBK1 (tau tubulin kinase 1)
- UBB (ubiquitin B)
- YWHAQ (tyrosine 3-monooxygenase/tryptophan 5-monooxygenase activation protein theta)
- ZC3H14 (zinc finger CCCH-type containing 14)
